Organism: Homo sapiens
Source: ChEA3 tissue library, brain
Content: genes co-expressed with the factor in samples of this tissue

Co-expressed genes (300):
NFU1P2, TRMT112P7, RP11-49C9.2, OPHN1, PRR4, CTD-2265D6.2, CTC-471J1.10, SLC5A9, KANSL1L, RP11-667K14.8, N4BP2L2, ASTN2, FAM171B, MIPOL1, ZNF585A, FRK, IFT74, RP3-418A9.3, MTBP, MEGF11, ZNF180, ZNF224, ZNF12, USP33, HSPE1P21,
ABCC9, FANCM, REXO1L1P, FER, RP13-565O16.2, RP11-249L21.2, RP11-1003J3.1, RP11-115M14.1, FXYD2, CDC42BPA, CTD-2110K23.1, RPAP2, MS4A12, CYSLTR1, NDUFB8P1, FAM241A, MORC4, PDS5B, AKR1B15, AMY2B, CALM2, KLHL28, SNX13, PTPN4, TMEM212,
WDR17, HAT1, ANKFN1, DUTP1, BLOC1S6, SFT2D2, FSIP2, KCNH7, ZNF112, MLLT10P1, CHD9, ZNF571, MAP2, SEPTIN7, ALG11, ACSM2A, ORC4, MYCBP2, UBE3A, OR13A1, ATP9B, TRAPPC3L, TXNL1P1, FRYL, LRRC38,
TCF4, SNRPGP10, SHISA9, NXNL2, RB1CC1, TFPI, EYS, SOD2P1, FBXO43, SNX14, ZMAT1, MAB21L3, TPH2, ZFP90, RP4-814D15.2, UGGT2, ZC3H11D, TIGD1, FAM76A, MBD5, SUB1, APOL4, ANKRD36BP2, CCND2, RGPD6,
RP11-460G11.2, HMGB1P41, LDHAL6CP, PARP15, NEDD4, TBC1D8B, APC, ARHGAP15, KCNV1, HACE1, ASB3, WDPCP, KPNA5, RPL21P32, AKT3, SULT1B1, ANKRD36C, RP11-407P18.1, HTN3, CPQ, ESCO1, CENPC, PHF20L1, ATP10B, RP11-453N18.1,
VPS13A, NFIA, PRH1, PTPRZ1, KIF18A, CCDC116, TENT2, CEP350, ODF2L, GPHRB, TMEM45A, DZIP3, CFAP69, TMEM263, ZNF37BP, CXCR6, ZSCAN30, SLC35F1, TOP2B, AC073052.1, VPS13B, BTBD8, KCNE4, RP11-383F6.1, SOD2,
RP11-153M7.3, ANAPC4, NOPCHAP1, PHIP, CACNB2, PUS7L, EVI5, PPP1R12A, ADGRB3, DELEC1, LDHAL6EP, ZNF638, XAF1, EFCAB6, NAV3, TAOK1, SLC35G2, PPP1R11P2, CDC42SE2, CTA-326K9.1, TMEM247, RPS4XP5, GRIA2, TBCEL, MAGI1,
EIF4E, ZNF292, FNIP1, GRIA3, ZNF471, PLAC8L1, KYNU, SRSF6, PCM1, FGD4, PPIP5K2, BIRC6, ZNF675, DCUN1D1, MCTP2, YTHDC2, BAZ2B, DCTN4, RASA1, MTCO3P28, LINC02898, SNTG1, MGA, ETNK1, UBA6,
DUXAP9, FANCB, CCDC82, CPLANE1, KDM6A, RP11-2H8.4, RP11-18B3.3, RP11-1070B7.3, AL023806.1, RDH16, TBCK, RP11-572P18.1, SOX6, DNAJC10, RANBP2, DMXL2, SLC15A2, SACS, SLFN12L, MPPED2, GOLGB1, WTAP, HTRA4, SMLR1, PPP1R9A,
SMC6, ARHGAP5, ZNF518B, OR4F28P, AP002962.1, SLC25A27, RP11-98J23.2, CLOCK, ZNF451, RAPGEF2, CBX3P3, TMEM182, KLHL24, DDX6, INTU, PRKCA, SETD2, CSMD3, CYB5R4, CTD-3138B18.4, CDKL5, NEK1, CCT7P1, RGS6, VPS13C,
MTND4P9, FAM231D, C6orf62, FAM228B, PCMTD2, EPPIN, KDM5D, FOXG1, NFYB, FUT9, RND3, FBXW7, RP11-749H20.3, ADAM32, POTEC, HTN1, RLIM, NTRK3, SPTLC3, ANKRD36, SMCHD1, SERTAD4BP, CEP192, PLK4, MAP3K1,
TNIK, MTPAP, MYSM1, CDC27, NAPEPLD, GOLGA8G, IL1RAPL1, ACRV1, ZNF644, KIF21A, JAKMIP2, NFAT5, SLC38A6, CFAP54, HDAC9, MYO9A, ZYG11B, CEP85L, KAT6B, ZBTB41, CLN5, RP11-1058G23.1, PHC3, RNF180, TMEM132B

Transcription factor: ZNF184 (zinc finger protein 184)
